# G protein-coupled receptor signaling pathway, coupled to cyclic nucleotide second messenger

Organism: Rattus norvegicus
Source: Gene Ontology annotations
Aspect: biological process
Evidence codes: IBA biological aspect of ancestor; IEA electronic annotation; IMP mutant phenotype; ISO sequence orthology; ISS sequence or structural similarity; TAS traceable author statement

A G protein-coupled receptor signaling pathway in which the signal is transmitted via the activation or inhibition of a nucleotide cyclase activity and a subsequent change in the concentration of a cyclic nucleotide.

Genes annotated directly (10):
- Anxa1 (annexin A1): involved in, ISS; ISO
- Htr7 (5-hydroxytryptamine receptor 7): involved in, TAS PMID:8397408; IBA
- Htr5a (5-hydroxytryptamine receptor 5A): involved in, IMP PMID:10861802; IBA
- Vipr1 (vasoactive intestinal peptide receptor 1): involved in, IEA; ISO
- Galr3 (galanin receptor 3): involved in, ISO
- Htr2c (5-hydroxytryptamine receptor 2C): involved in, TAS PMID:9153397; IBA
- Pth1r (parathyroid hormone 1 receptor): involved in, IMP PMID:8662729
- Or10j5 (olfactory receptor family 10 subfamily J member 5): involved in, ISO
- Htr6 (5-hydroxytryptamine receptor 6): involved in, IMP PMID:7680751; IBA
- Drd1 (dopamine receptor D1): involved in, IBA; ISO

Genes annotated directly: involved in, IBA (18):
Hrh2, Hrh3, Htr1f, Chrm1, Hrh1, Htr1a, Htr2a, Htr4, Drd4, Chrm4, Htr1d, Htr1b, Chrm2, Htr5b, Htr2b, Chrm5, Hrh4, Chrm3

Further genes annotated to more specific terms (5):
Agtr2, Fzd2, Gnat1, Gnat2, Gpr3

Identifier: GO:0007187
Synonyms: G protein signaling, coupled to cyclic nucleotide second messenger; G protein signalling, coupled to cyclic nucleotide second messenger; G-protein coupled receptor signaling pathway, coupled to cyclic nucleotide second messenger; G-protein signaling, coupled to cyclic nucleotide second messenger; G-protein signalling, coupled to cyclic nucleotide second messenger; GPCR signaling pathway via cyclic nucleotide second messenger
Parent terms: is a G protein-coupled receptor signaling pathway
Child terms with annotated genes: G protein-coupled receptor signaling pathway coupled to cGMP nucleotide second messenger (6)
